Organism: Homo sapiens
Source: Harmonizome dataset Klijn et al., Nat. Biotechnol., 2015 Cell Line Gene CNV Profiles
Set type: cell line
Association: gene-cell line associations by copy number variation of gene across cell lines
Measurement: copy number variation by microarray

High copy number (1642):
FAM241A, ZBTB8A, MIR302D, MIR302A, MIR302B, MIR302C, ANK2, MIR367, LARP7, MIR1243, CD200, BTLA, SLC35A5, ATG3, CCDC80, TRAT1, SLC9C1, TIFA, AP1AR, LOC100505776, ZGRF1, NDST4, NEUROG2, ZBTB20-AS1, ZBTB20,
NAA50, MIR568, ATP6V1A, MIR1973, MYOZ2, BLTP1, AFG2A, ADAD1, IL2, LOC441035, CLUL1, UGT8, MIR577, LOC100507209, COLEC12, ROCK1P1, SYNPO2, ALPK1, TRAM1L1, CAMK2D, CETN1, ENOSF1, TYMS, NDNF, TNIP3,
PRDM5, SEC24D, IL21, CETN4P, FGF2, BBS12, NUDT6, TRPC3, BBS7, MAD2L1, USP14, THOC1, PDE5A, LOC645513, USP53, FABP2, ARLN, LINC01061, LOC100507306, STK3, TYMSOS, ARSJ, SMIM43, PP12613, EXOSC9,
CCNA2, METTL14, CEP170P1, ADCYAP1, COL16A1, MUC5B, TOLLIP, QRFPR, SNHG8, SNORA24, PRSS12, C8orf33, ZNF252P-AS1, ZNF252P, TMED10P1, MUC6, TOLLIP-DT, NDST3, AP2A2, DCDC2B, EIF3I, IQCC, TMEM234, CCDC28B, MTMR9LP,
FAM167B, CBX3P2, SMCHD1, NDC80, YES1, ANXA5, DCSTAMP, DPYS, MIR548A3, MIR5680, TXLNA, LCK, TSSK3, HDAC1, FAM229A, MARCKSL1, BSDC1, TSPAN4, POLR2L, CHID1, LOC100131262, SLC25A32, UBR5, RNF19A, KPNA6,
METTL4, POLR2K, MATN1, MATN1-AS1, FBXO43, SPAG1, LOC100506633, MIR4254, ADGRB2, CEP162, CD151, RIPPLY2, CYB5R4, ODF1, LOC100506908, MRAP2, RRM2B, ANKRD6, LYRM2, LAPTM5, CRACR2B, MIR4471, CBFA2T3, LOC100129697, ANKRD11,
PEF1, HCRTR1, MDN1, BACH2, RRAGD, ZNF16, CASP8AP2, MIR4420, GJA10, TINAGL1, C1orf94, MIR4464, MAP3K7, MOB2, CDHR5, IRF7, PHRF1, MIR1273A, SCT, BRSK2, RPLP2, SNORA52, PNPLA2, LOC100506518, LOC171391,
CEND1, PIDD1, SLC25A22, DCAF13, GATD1, SYNCRIP, SCGB1C1, LOC653486, RIC8A, CIMAP1A, LOC100134822, LINC01001, BET1L, SIRT3, SNHG5, SNORD50A, SNORD50B, PABPN1L, FNDC5, ZNF778, LOC389607, ERICH1, SNX14, RNGTT, ACSF3,
SDC3, DOP1A, S100PBP, MUC2, SNORD103A, KRTAP5-5, KRTAP5-4, CTSD, IFITM10, MIR210, LOC143666, MIR210HG, RASSF7, TMEM39B, MIR5585, LOC100287036, LOC400553, BANP, PRSS35, TSPAN32, CSMD2, UBE2J1, KRTAP5-1, DUSP8, MYOD1,
USF3, KRTAP5-AS1, CD81, TSSC4, SNAP91, ASCL2, TRPM5, C11orf21, DEAF1, ME1, GALNS, RWDD2A, WWOX, RIMS2, PGM3, TRAPPC2L, LINC00304, LOC400558, NHSL3, YARS1, PUM1, DRD4, SNORD103C, HPCA, TMEM54,
PRO0611, TALDO1, KHDRBS1, APRT, EPS8L2, TMEM80, CDT1, AZIN2, AK2, LOC401442, CFAP206, SLC22A31, CDH15, ZNF469, KRTAP5-3, KRTAP5-2, TRIM62, SERINC2, UBE3D, DCHS1, PTDSS2, RNH1, SIGIRR, SNORD68, RPL13,
TMEM74, ANO9, SPG7, HRAS, SNORD103B, FABP3, IL17C, CYBA, MVD, BCKDHB, TUB, GABRR2, LMNTD2, LOC692247, CTDP1, KRTAP5-6, LINC01590, FAM90A20, PIEZO1, ZBTB8B, KCNC1, GABRR1, LOC643962, TPP1, ABRA,
SH3BGRL2, SLC67A1, CNR1, SERGEF, RNF19B, PHLDA2, SYNC, RBBP4, NAP1L4, ORC3, SLC35A1, RARS2, ZC3H18, AKIRIN2, GJB7, LINC01226, SNORA54, LINC00965, FAM90A3, FAM90A15, FAM90A5, FAM90A13, CPNE7, MIR5189, SMIM8,
PSMD13, OXR1, ZNF236, PTP4A2, PKP3, TTK, B4GALNT4, SNAI3-AS1, LOC100129215, NLRP6, LOC100505870, CARS1, CTU2, SRSF12, PNRC1, PGGHG, RIC3, MIR4722, ATP9B, IBTK, DEFB109B, USP17L1, USP17L4, FAM66B, ZNF705G,
SPOCD1, LDC1P, NKAIN1, TBX18, DLGAP2, NFATC1, LRRC56, ZCCHC17, SNAI3, LSP1, ZFPM1, ZNF292, SNORA3A, RPL27A, SNORA3B, RNF166, FAM99B, LOC100505570, SPACA1, ELOVL4, H19, MIR675, MRPL23-AS1, MRPL23, C6orf163,
KBTBD11, TNNT3, LINC01621, NT5E, IRAK1BP1, SNRNP40, OTOG, SYT8, TIMM10B, ARFIP2, LCA5, LOC100289580, FBXO31, KLHDC4, USP17L3, USP17L8, FAM90A12, FAM66E, MIR548I3, OSBPL5, ZNF705B, CHRNA10, FAM90A10, FAM90A14, FAM90A9,
DEFB4B, DEFB4A, DEFB107B, DEFB107A, SPAG11B, SPAG11A, DEFB105A, DEFB105B, FAM90A8, FAM90A18, DEFB106A, DEFB106B, DEFB103B, DEFB103A, DEFB104B, DEFB104A, FAM90A7, PRR23D2, PRR23D1, FAM90A19, KCNQ1OT1, EIF3F, TSLIG1, LOC339059, NLRP10,
FAM86B3P, MCPH1, MYOM2, HMGN3, KCNQ1, LINC00311, PHIP, HMGN3-AS1, PM20D2, TRIM3, MIR5093, LOC727710, TNNI2, USH1C, DPEP1, ZNF276, CHMP1A, HTR1E, VPS9D1-AS1, VPS9D1, ILK, TAF10, SPATA33, IGF2, LOC286083,
CDK10, SPATA2L, IFITM3, IFITM1, IFITM2, IFITM5, RRP8, LOC100131655, ART1, TRIM78P, CGA, DENND5A, CCKBR, CNGA4, C11orf42, FHIP1B, RGS22, OR51S1, KCNG2, MRPL17, TENT5A, MIR483, TEKT2, IGF2-AS, ADPRS,
ANGPT2, COL12A1, XKR6, GRIK3, MIR3674, TRIM6, HPX, MIR5691, MIR4686, MAP1LC3B, TH, INS-IGF2, INS, CLN8, TPH1, TRIM6-TRIM34, ZCCHC14, ARHGEF10, TRIM34, TRIM66, OR52W1, APBB1, TRPC2, ART5, TFAP2E,
NCDN, C8orf74, PHC2, MIR3605, KIAA0319L, KRT8P41, DAXX, ZBTB22, MRGPRX4, MIR596, ZMYM4, TRIM5, SCUBE2, MRGPRX3, SAA3P, SAAL1, MIR4298, MIR4286, SOX6, SALL3, RNF141, PPFIBP2, HPS5, LSM10, LOC100505853,
LOC100506851, LOC400661, LYVE1, GTF2H1, FBXO15, LOC339298, LOC645321, MIR3159, AGBL4, SLC6A9, IRAG1, OR52B2, CD99, ZNF362, OR51G2, TIMM21, AMPD3, IRAG1-AS1, COL8A2, TRIM22, HTR1B, OR51A7, IPO13, B4GALT2, CCDC24,
ARTN, OR51F2, DPH2, ATP6V0B, JPH3, DENND2B, OR51T1, ZNF516, TSHZ1, LOC100131395, TCF25, MTRNR2L8, MIR4485, LOC100287015, SPIRE2, FANCA, UEVLD, ABCC8, MSRA, SMPD1, LMO1, LINC00685, OR51F1, DNHD1, PLCXD1,
PTGR3, TSG101, TAPBP, MAP7D1, LDHA, TRAPPC3, CBLN2, LYRM4, CYB5R2, LDHAL6A, MIR598, SAA2, MBP, DHRSX, ASCL3, TPBG, TMEM9B, NRIP3, FAM87A, SLC66A2, LDHC, FLJ44313, HMGB4, CSMD2-AS1, SAA2-SAA4,
SMIM21, ADM, SAA1, OR7E12P, TSSC2, C11orf16, AKIP1, MIR3691, ZNF407, DEFA5, WDR46, PFDN6, B3GALT4, RGL2, RPS18, OR51G1, OR10A3, PARD6G, DEFA1B, DEFA3, DEFA1, DEFT1P2, DEFT1P, LITATS1, LOC100507530,
COX7A2, CDC50A, ZNF195, ZC3H12A, DEFA4, OR51I1, MTMR7, PARD6G-AS1, OR10A2, OR10A5, OR10A6, CSMD1, OR10A4, OR6A2, OR2AG1, OSCP1, C16orf95, LOC283299, DEFA10P, CCDC192, XKR5, LOC157273, OR52B6, PLEKHA7, ADNP2,
PSMB2, SAA4, OR2AG2, SPTY2D1, LOC494141, GRAMD1C, OR56B1, INSC, SNORD97, EIF4G2, FOXC2, MTHFSD, FLJ30679, TMEM41B, EPHA10, PPT2-EGFL8, EGFL8, OR52R1, PSMG4, KIAA0513, MISFA, ATF6B, FKBPL, OR2D2, CTR9,
CTHRC1, ST3GAL3, CLMB, GJB4, STK33, NCR3LG1, MIR1910, GJB5, KCNJ11, NUP98, OR52H1, STK40, AGPAT5, THRAP3, GSE1, GNL2, DNALI1, RSPO1, MIR3934, UQCC2, VPS52, MIR4659A, MIR4659B, PPT2, LOC100507547,
PRRT1, C4A, CDH7, DXO, C4B, TNXB, TNXA, WHR1, CYP21A1P, C4B_2, CYP21A2, GMDS, NAT1, RBFADN, RP1L1, LINC01082, SKIC2, ADGRB3, FOXL1, MED8, HYI, SZT2, CSNK2A3, TXNL4A, HSBP1L1,
PPP1R3G, ZSCAN20, LOC400655, MC1R, SOX7, FARS2, LOC100506804, GVINP1, OR51Q1, SFPQ, ZBED5-AS1, IPO7, ZBED5, SNORA23, NLRP14, CA5A, TUBB3, EVA1B, MNMIP1, PRSS55, EMC8, COX4I1, ZNF214, BLK, RBMXL2,
DEFB136, MTMR9, DEF8, CENPBD1P, DBNDD1, AFG3L1P, SLC22A23, OR56B4, KIFC1, MRPS15, CSF3R, GINS2, UBQLNL, UBQLN3, NELFE, MIR1236, CFB, PDGFRL, OLFML1, MIR124-1, MIR124-1HG, BPHL, OR5E1P, OR52D1, OR5P3,
RBFA, OR51I2, AGPAT1, TRMT9B, ZDHHC7, LINC00208, GJB3, PTPRF, TMEM125, C1orf216, FENDRR, C1orf210, NAT2, TUBB2B, CLSPN, GJA4, RNF5, PSD3, SYT9, CDCA8, MIR552, MIR1322, MIR4255, ZNF215, OR2D3,
OR51A2, OR51A4, PINX1, LOC100287329, AIRIM, VWA7, SNORD48, HSPA1L, VARS1, LSM2, SNORD52, HSPA1B, HSPA1A, SBF2, IP6K3, SNHG32, SNIP1, C11orf58, GS1-24F4.2, LINC00908, CRISPLD2, TNKS, DLC1, DEFB134, PPP1R3B,
DEFB135, FILIP1, LOC100508408, RPS13, SNORD14A, SNORD14B, PIK3C2A, OR7E14P, MIR302E, SLC7A5, GPSM3, SLC7A2, OR51V1, PXDC1, LTA, CDC20, MPL, ELOVL1, TIE1, MIR2053, HBB, USP10, ITPR3, CDYL, OVCH2,
HBBP1, HBD, HBG1, HBG2, LOC100507336, ZMYM1, C18orf63, AGO1, DEFA6, LINC00917, CAVIN3, GPANK1, CSNK2B, ELAVL4, FOXF1, FAM66A, FDFT1, CIBAR2, PHF1, CUTA, C2, NEIL2, EHMT2, MTUS1, DLGAP3,
ZBTB12, LOC100507194, SLC44A4, NOTCH4, MIR5004, CD109, BAG6, PBX2, APOM, C6orf47, CYB5A, PRRC2A, AIF1, SNORA38, LOC649352, LMBRD1, TUBB2A, LOC644656, ZNF143, CFAP57, RHOG, SYNGAP1, PGAP2, DIPK1C, NUCB2,
DRC4, GALNT18, STIM1, AGER, RIPK1, OR5P2, NADK2, AGO4, CLIC1, SWAP70, LINC02905, C11orf40, GAS8-AS1, MMP26, GRM4, NETO1, NEU1, NSAP11, MSH5, MSH5-SAPCD1, MIR5581, MEAF6, DEFB1, NCR3, TNF,
LST1, LTB, H2BC5, MIR4463, GREB1L, ZFHX3, WFDC1, SLC35G5, H1-4, MTF1, SAPCD1, TUSC3, LY6G6C, LY6G6E, LY6G6D, MIR4646, MPIG6B, LY6G5C, LY6G5B, DDAH2, LY6G6F, ABHD16A, YRDC, MANEAL, PRDM7,
NFKBIL1, MIR4660, SGCZ, LOC284294, MIR4687, DNAAF1, OR4F21, GATA4, CCDC102B, H4C3, H2AC6, H1-6, H2BC4, LOC100129129, RPL23AP53, HBE1, CTSB, MIR597, GMDS-DT, CNDP2, MEAK7, SENP6, ZNF596, CDH19, OR51M1,
CMIP, LOC400654, MIR548V, OR51B4, OR52N5, OR52N4, LOC285768, LOC100506990, FAM86B2, DEFB109A, FAM90A25P, LOC440028, MIR548AV, ZDHHC2, DEFB130A, LOC100505797, LINC00102, LOC100506258, PRAG1, HCG25, LOC100132055, RANBP3L, LOC653160, TDH, TMEM35B,
FAM217A, EXOC2, OR52L1, SBF2-AS1, ERI1, FGL1, ZMYM6, GALR1, TEX56P, ATP2C2, ECI2, LOC100507506, INPP5B, ZBTB9, OR52N1, KLHL36, HUS1B, MAF, LINC00305, IRF8, SERPINB10, TEAD1, ROCK1, TRIM68, OR51B6,
OR52I2, OR52I1, ZBED1, MYO6, MIR5683, RPS10, SLC17A5, OR51L1, OR51B5, OR52A1, OR52A5, COPB1, SMIM12, H2BC6, H1-2, FAM167A-AS1, H4C2, H4C1, H3C2, H2AC4, H3C1, TFAP2D, KDM4A, RIT2, SERPINB2,
PSMA1, H3C3, H2BC3, TFAP2B, H1-1, HFE, LOC146513, HSD17B2, SS18, C1orf122, RRAS2, F13A1, URAHP, LOC643542, TAF1C, FAF1, OR51B2, COTL1, BMP6, CDKN2C, LOC400548, VPS37A, CNOT7, OR52E2, OR52J3,
DDX39B, ATP6V1G2-DDX39B, CALCA, CD226, TXNDC5, MLN, LEMD2, CALCB, H4C5, RTTN, H4C4, H3C4, H2BC7, H2AC7, SERPINB8, SPON1, LOC100505817, RRM1, CDH13, MIR1275, PCM1, OR52B4, OR52N2, MIR4299, MPHOSPH6,
LOC729950, HSDL1, PARVA, LOC100133267, ZNF705D, ESCO1, SNRPD1, PIK3C3, LOC100129033, LOC729732, ABHD3, FAM167A, MIR320C1, MLYCD, HMSD, SDR42E1, MFHAS1, ATP6V1G2, SNORD84, SNORD117, MCCD1, MIR3659, ASMT, LINC01343, LOC729313,
FOXF2, MIR924HG, SUSD6, COL19A1, H4C9, H2AC11, H2BC12, H2AC12, MIR3143, PRP4K, WEE1, LINC00907, FAM86B1, FAM90A2P, FAM85A, PSMA8, TMX3, DTNBP1, OR52E8, RNU6-39P, KCNG4, PPARD, PRSS16, MSR1, KU-MEL-3,
DMRTA2, MBTPS1, KDM4A-AS1, SF3A3, CNDP1, ZNF407-AS1, EEF1A1, MTO1, RREB1, IL3RA, SLC25A6, OOEP, FLJ43763, DPPA5, KHDC3L, CSF2RA, FAM135A, RPS10-NUDT3, PPP6C, SETD3, BRD2, OR56A1, FANCE, RPL10A, AGO3,
SMIM29, HMGA1, DDX43, CGAS, BMAL1, CYP2R1, TRIM21, H2BC8, CRLF2, OR52E6, ASMTL, SDHAF4, ASMTL-AS1, PDE3B, HDHD2, DOK6, OR52M1, IER3IP1, LOC100653247, FBXO25, COL9A1, ELOA3BP, ELOA2, KATNAL2, ELOA3DP,
ELOA3P, SPDEF, PACSIN1, ADAD2, BAK1, TEAD3, MIR4645, SERPINB9P1, PIAS2, OR52K1, MICAL2, PNPLA1, LOC100129461, H2BC11, MDC1, IMPG1, LINC00336, GGNBP1, PRIM2, LOC100289511, FAM66D, ILRUN, SRSF5, LOC100129297, FOXQ1,
DCC, MIR3182, HLA-DMA, USP17L2, USP17L7, LOC392196, LINC01016, GMPR, NUDT3, PAK1IP1, OR56A5, FHL3, LY86-AS1, MIR1-2, MIR133A1, OR56A3, MIB1, H2AC8, SERPINB1, TUBB, PHACTR1, FOXC1, H3C6, CCDC178, EYS,
MIR4639, MYLIP, SSR1, KCNQ5, OR52K2, WDR7, OR51E1, CCDC85C, BNIP5, SLC25A51P1, RPP40, CDH2, MIR4318, JARID2, CELF4, FAR1, OR51D1, CAGE1, MIR4445, MIR4320, POM121L2, DSEL, UTP11, EPHA6, LOC100653005,
GATA6-AS1, GATA6, SLC2A1-DT, LONRF1, H4C13, H3C11, H1-5, H4C12, H2BC15, H2AC16, H2AC15, BTBD10, CCDC177, H4C11, ASAH1, DUSP22, DLK1, SKOR2, POU3F1, MEP1B, NRXN3, OR51E2, SLC2A1, SMAP1, ERMAP,
FLOT1, NRM, CCHCR1, KC6, LOC100506082, IER3, MIR3926-2, MIR3926-1, RING1, TRIM38, SLC39A7, MIR219A1, RXRB, HSD17B8, COL11A2, PLEKHD1, TMEM14C, LOC100506379, HCCAT5, FGF20, IRF4, ONECUT2, MIR924, MIR5583-2, MIR5583-1,
LOC340357, PSORS1C2, ZNF76, P3H1, SERPINB9, DEF6, WDR25, TAF11, OR56A4, BEGAIN, MICU3, VRTN, NEDD4L, SNRNP48, TMEM14B, C6orf52, PSMB8, PSMB8-AS1, TAP1, ERG28, MIR383, KIAA1328, MIR495, MIR543, LINC01630,
FHOD3, GCNT2P1, TRAPPC8, MIR1193, MIR494, LOC100506172, RIOK1, ABCD4, MIR1185-2, MAK, LOC100270746, BCL11B, MIR376A2, MIR376A1, MIR376C, MIR376B, MIR300, MIR654, MIR1185-1, MIR1197, MIR379, MIR411, MIR380, MIR323A, MIR758,
MIR299, MIR329-2, MIR329-1, HSBP1, CLDN23, SMAD2, HTATSF1P2, ST8SIA3, SLC25A47, LOC100130357, SETBP1, CCNK, TAF4B, SOCS6, MYO5B, TCF19, TRIM27, PPP1R18, H3C10, H2BC13, H2BC14, H2AC13, H2AC14, GUSBP4, POM121L14P,
DHX16, FLVCR2, SYT4, SVBP, ZNF691, LOC100129924, C1orf50, RUNX2, LOC100293211, ST8SIA5, DPPA4, DPPA2, TDRP, TXNL1, CUL7, KLHDC3, MEA1, RRP36, MRPL2, PTH, KLC4, SERPINB6, LINC01011, EBNA1BP2, CFAP144,
TTLL5, MIR345, C8orf48, MEG3, PSORS1C1, PLCG2, OSGIN1, ZNF521, NRN1, ELOVL2, HLA-DPB1, SNRPC, WRNIP1, NECAB2, MBD1, CXXC1, CDSN, NQO2, MIR4319, LOC401242, WARS1, ADAM6, FAM30A, MIR4282, CDH20,
MAPK4, GAREM1, LINC01205, MIR544A, MIR889, MIR539, MIR381, MIR655, MIR487B, MIR487A, KCNQ5-AS1, ZNF311, SLC25A29, OR2H1, LOC100505985, DEFB112, DEFB110, MOCOS, EML1, MIR382, PSMB9, BTNL2, ZBTB7C-AS2, SLC38A8, H3C12,
ALPK2, CCBE1, SLC10A1, LINC00240, HLA-DOA, LOC100506207, CYP39A1, YY1, LOC100505474, ATAT1, SCUBE3, RASSF10, MAS1L, BLTP3A, CLDN19, GFOD1, LINC00958, VSX2, CABLES1, SERPINB7, MIR770, C6orf136, TULP1, DSP, KHDC1,
TCF4, BRPF3, MORC1, GCNT2, LOC100130938, HSP90AA1, GUSBP2, YBX1, ARMC12, HLA-DPB2, MORC1-AS1, C3orf85, MRO, MIR3591, MIR122, LINC00488, KHDC1L, LOC285847, ESRRB, TTR, B3GAT2, TMED8, OR52E4, CAP2, KHDRBS2,
LOC151760, POU5F1, WDR20, ANKS1A, FAM8A1, USP47, SCAND3, LHFPL5, SRPK1, ASXL3, MRPS18B, DNPH1, SRF, CUL9, GPX5, PSORS1C3, JAG2, RCAN2, GCM2, ATXN1, LGSN, TAP2, MIR4527, LOXHD1, CFAP53,
H4C7, H4C6, H3C7, MIR5011, DEGS2, TBC1D7, SYNDIG1L, FECH, LOC100506787, MEG8, MIR485, MIR134, MIR668, CTIF, MIR323B, H1-3, TPGS2, HLA-DMB, TTBK1, LINC01600, ELOVL2-AS1, ACAA2, SCARNA17, RIMS1, PPP2R5D,
NUP153, CLPS, ZCCHC2, MIR2392, KCNQ5-IT1, TGFB3, RBM24, HCG23, SLC14A2, H2BC17, H2AC17, LIPG, MIR4709, NPC2, ISCA2, OR10C1, OR2B2, LINC-ROR, SLC26A8, HRH4, RNF152, LOC100506358, MIR342, MIR151B, SYCP2L,
LINC01015, TRIM31, CMTR1, EVL, OGFRL1, LOC100131289, HULC, C18ORF21, MUCL3, PHLPP1, FAM50B, DPF3, ZFP1, RNF138, DSC1, SERPINB11, LOC100288160, SNORD112, MIR337, MIR136, MIR665, MIR493, MIR433, MIR432, MIR431,
RTL1, MIR127, BLOC1S5-TXNDC5, PGK2, CDYL2, NUDT14, CLPSL1, CLPSL2, FKBP5, NOL4, VIPAS39, HLA-DPA1, CRISP2, RPRD1A, ARK2C, CRISP3, AHSA1

Set: NCI-H209
Small cell lung cancer cell line. (BRENDA Tissue and Enzyme Source Ontology, BTO_0003020)
